Organism: Danio rerio
Source: Gene Ontology annotations
Aspect: biological process
Evidence codes: IBA biological aspect of ancestor; IEA electronic annotation; ISS sequence or structural similarity

Genes annotated directly (2):
- slc25a42 (solute carrier family 25 member 42): involved in, ISS
- slc25a17 (solute carrier family 25 member 17): involved in, IEA

Genes annotated directly: involved in, IBA (4):
slc25a23b, slc25a24, slc25a25a, slc25a25b

Further genes annotated to more specific terms (2):
si:dkey-251i10.1, slc25a17l

GO term: ADP transport
The directed movement of ADP, adenosine diphosphate, into, out of or within a cell, or between cells, by means of some agent such as a transporter or pore.
Identifier: GO:0015866
Parent terms: is a purine ribonucleotide transport; is a adenine nucleotide transport
Child terms with annotated genes: mitochondrial ADP transmembrane transport (2)
